# dorsal spinal cord development

Organism: Xenopus tropicalis
Source: Gene Ontology annotations
Aspect: biological process
Evidence codes: IBA biological aspect of ancestor

The process whose specific outcome is the progression of the dorsal region of the spinal cord over time, from its formation to the mature structure. The dorsal region of the mature spinal cord contains neurons that process and relay sensory input.

Genes annotated directly (1):
- draxin (dorsal inhibitory axon guidance protein): involved in, IBA

Identifier: GO:0021516
Parent terms: is a animal gross anatomical part developmental process; part of spinal cord development
